Curated Gene Ontology annotations of one organism
Evidence codes: IDA direct assay; NAS non-traceable author statement

toxin transmembrane transporter activity (molecular function, GO:0019534)
- psbp1 (Saxitoxin and tetrodotoxin-binding protein 1): enables, NAS PMID:11722582

cytoplasm (cellular component, GO:0005737)
- psbp1: part of, IDA PMID:23769753

response to toxic substance (biological process, GO:0009636)
- psbp1: involved in, NAS PMID:11722582

Organism: Takifugu pardalis
